Disease: thrombocytosis
Species: Xenopus tropicalis
Database: Alliance of Genome Resources disease annotations
Description: A blood platelet disease that is characterized by the presence of high platelet counts in the blood.
Identifier: DOID:2228
Synonyms: thrombocythaemia; thrombocythemia; thrombocythemias; thrombocytoses
Parent terms: is a myeloid neoplasm; is a blood platelet disease
Child terms with annotated genes: essential thrombocythemia (12)
Evidence codes: IEA electronic annotation

Associated genes (7):
- calr (calreticulin): implicated via orthology, IEA based on CALR (Hsa)
- il1b (interleukin 1 beta): implicated via orthology, IEA based on IL1B (Hsa)
- LOC105946938 (interleukin-1 beta-like): implicated via orthology, IEA based on IL1B (Hsa)
- jak2 (Janus kinase 2 (a protein tyrosine kinase)): implicated via orthology, IEA based on JAK2 (Hsa), Jak2 (Rno)
- thpo (thrombopoietin): implicated via orthology, IEA based on THPO (Hsa)
- mpl (MPL proto-oncogene, thrombopoietin receptor): implicated via orthology, IEA based on MPL (Hsa)
- cpb2 (carboxypeptidase B2): marker via orthology, IEA based on CPB2 (Hsa)

Further genes annotated to more specific terms (8):
- cd36 (CD36 molecule (CD36 blood group))
- cd36l (CD36 molecule (thrombospondin receptor)-like)
- cd40lg (CD40 ligand (TNF superfamily, member 5, hyper-IgM syndrome))
- myb (MYB proto-oncogene, transcription factor)
- prtn3 (proteinase 3)
- sh2b3 (SH2B adaptor protein 3)
- vcam1 (vascular cell adhesion molecule 1)
- vwf (von Willebrand factor)
